Relations of Homo sapiens IKZF1 in MSigDB transcription factor motif sets, through Pathway Commons

IKZF1 has its expression controlled by PAX4.